Factor: dpl-1 (Transcription factor dpl-1) (part 1 of 3)
Species: Caenorhabditis elegans
Database: GTRD 18.06
Method: at least one ChIP-seq meta-cluster of the factor in the promoter, -1000 to +100 bp from the transcription start site

Bound genes (6327):
21ur-10014, 21ur-10079, 21ur-10205, 21ur-10216, 21ur-10250, 21ur-10279, 21ur-10291, 21ur-1030, 21ur-10332, 21ur-10432, 21ur-10433, 21ur-10467, 21ur-10547, 21ur-10560, 21ur-10581, 21ur-10649, 21ur-10803, 21ur-10824, 21ur-10890, 21ur-10927, 21ur-10941, 21ur-11064, 21ur-11100, 21ur-11130, 21ur-11138,
21ur-11168, 21ur-11180, 21ur-11187, 21ur-11261, 21ur-11275, 21ur-11291, 21ur-1133, 21ur-11355, 21ur-11359, 21ur-11384, 21ur-1139, 21ur-11431, 21ur-11462, 21ur-11529, 21ur-11585, 21ur-11589, 21ur-11598, 21ur-11604, 21ur-11622, 21ur-11631, 21ur-11634, 21ur-11705, 21ur-11747, 21ur-11780, 21ur-11826,
21ur-11836, 21ur-11898, 21ur-11966, 21ur-11982, 21ur-12119, 21ur-12120, 21ur-12202, 21ur-12242, 21ur-12264, 21ur-12279, 21ur-12373, 21ur-12378, 21ur-12380, 21ur-12423, 21ur-12468, 21ur-12485, 21ur-12496, 21ur-12499, 21ur-12532, 21ur-12556, 21ur-12557, 21ur-1261, 21ur-12719, 21ur-12740, 21ur-12748,
21ur-12753, 21ur-12756, 21ur-12759, 21ur-12798, 21ur-12807, 21ur-12859, 21ur-12913, 21ur-12930, 21ur-12945, 21ur-12960, 21ur-13, 21ur-13014, 21ur-13029, 21ur-13046, 21ur-13138, 21ur-13177, 21ur-13200, 21ur-13202, 21ur-13226, 21ur-13227, 21ur-13256, 21ur-13268, 21ur-13274, 21ur-13301, 21ur-13318,
21ur-13331, 21ur-13410, 21ur-13429, 21ur-13444, 21ur-13462, 21ur-13468, 21ur-13511, 21ur-13550, 21ur-1359, 21ur-13616, 21ur-13651, 21ur-13673, 21ur-1368, 21ur-13723, 21ur-13751, 21ur-138, 21ur-13808, 21ur-13866, 21ur-1389, 21ur-13894, 21ur-13946, 21ur-13952, 21ur-13979, 21ur-14023, 21ur-14027,
21ur-14129, 21ur-14207, 21ur-14295, 21ur-14312, 21ur-14318, 21ur-14324, 21ur-14436, 21ur-14492, 21ur-14513, 21ur-14559, 21ur-14590, 21ur-14646, 21ur-14683, 21ur-14704, 21ur-14718, 21ur-14724, 21ur-14797, 21ur-14804, 21ur-14806, 21ur-14810, 21ur-14891, 21ur-14906, 21ur-14944, 21ur-14951, 21ur-14981,
21ur-150, 21ur-15008, 21ur-15024, 21ur-15030, 21ur-15055, 21ur-15058, 21ur-15059, 21ur-15061, 21ur-15099, 21ur-15174, 21ur-15207, 21ur-15210, 21ur-15257, 21ur-15293, 21ur-15409, 21ur-15419, 21ur-15445, 21ur-15491, 21ur-15547, 21ur-15588, 21ur-15640, 21ur-15660, 21ur-15670, 21ur-1572, 21ur-1581,
21ur-1635, 21ur-1645, 21ur-1697, 21ur-1746, 21ur-1815, 21ur-1867, 21ur-1894, 21ur-1908, 21ur-192, 21ur-2025, 21ur-2072, 21ur-2137, 21ur-2237, 21ur-2239, 21ur-2298, 21ur-2353, 21ur-2361, 21ur-2376, 21ur-2462, 21ur-2469, 21ur-252, 21ur-2542, 21ur-2544, 21ur-2599, 21ur-2674,
21ur-2764, 21ur-2771, 21ur-2888, 21ur-3044, 21ur-3045, 21ur-3150, 21ur-3175, 21ur-321, 21ur-3220, 21ur-3240, 21ur-3255, 21ur-3285, 21ur-3402, 21ur-3524, 21ur-356, 21ur-3576, 21ur-3625, 21ur-3653, 21ur-3678, 21ur-3686, 21ur-3716, 21ur-3718, 21ur-3824, 21ur-3838, 21ur-3995,
21ur-400, 21ur-4000, 21ur-4044, 21ur-4078, 21ur-409, 21ur-4109, 21ur-4138, 21ur-4143, 21ur-4156, 21ur-4225, 21ur-4291, 21ur-4553, 21ur-4571, 21ur-4573, 21ur-4578, 21ur-4586, 21ur-4612, 21ur-4616, 21ur-4621, 21ur-4781, 21ur-4820, 21ur-4847, 21ur-4887, 21ur-4908, 21ur-4914,
21ur-4977, 21ur-5017, 21ur-5035, 21ur-5218, 21ur-5229, 21ur-5279, 21ur-5343, 21ur-5389, 21ur-5470, 21ur-5517, 21ur-5528, 21ur-5535, 21ur-5629, 21ur-563, 21ur-5640, 21ur-5685, 21ur-5697, 21ur-5743, 21ur-5831, 21ur-5867, 21ur-592, 21ur-6072, 21ur-6138, 21ur-6144, 21ur-6204,
21ur-6245, 21ur-6270, 21ur-6279, 21ur-6356, 21ur-6379, 21ur-6432, 21ur-6489, 21ur-6496, 21ur-6510, 21ur-6576, 21ur-6651, 21ur-6681, 21ur-6715, 21ur-6721, 21ur-6739, 21ur-6749, 21ur-6793, 21ur-6862, 21ur-7009, 21ur-7109, 21ur-7173, 21ur-7265, 21ur-7304, 21ur-7330, 21ur-7375,
21ur-7402, 21ur-7521, 21ur-7562, 21ur-7586, 21ur-7600, 21ur-7749, 21ur-7809, 21ur-7825, 21ur-7860, 21ur-7876, 21ur-789, 21ur-7892, 21ur-7899, 21ur-7955, 21ur-7991, 21ur-8108, 21ur-8158, 21ur-8195, 21ur-8200, 21ur-8209, 21ur-8258, 21ur-8297, 21ur-847, 21ur-8477, 21ur-8481,
21ur-8573, 21ur-8615, 21ur-8627, 21ur-8641, 21ur-8646, 21ur-865, 21ur-8658, 21ur-8660, 21ur-8735, 21ur-8766, 21ur-8779, 21ur-8796, 21ur-8833, 21ur-8835, 21ur-8844, 21ur-8870, 21ur-8889, 21ur-8911, 21ur-8953, 21ur-8976, 21ur-9015, 21ur-9016, 21ur-9042, 21ur-9200, 21ur-9266,
21ur-9313, 21ur-9318, 21ur-932, 21ur-9333, 21ur-941, 21ur-944, 21ur-9498, 21ur-9572, 21ur-9614, 21ur-9650, 21ur-9710, 21ur-9750, 21ur-9759, 21ur-9818, 21ur-9904, 21ur-9930, 2L52.2, aagr-3, aakb-2, aakg-5, aars-1, aars-2, aat-3, aatf-1, abce-1,
abcf-1, abcf-2, abcf-3, abhd-11.2, abhd-12, abhd-14, abhd-5.2, abi-1, abtm-1, abu-13, acaa-2, acbp-6, acc-4, acdh-13, acdh-3, acdh-9, ace-4, acin-1, acl-1, acl-2, acl-3, acl-6, aco-1, aco-2, acs-1,
acs-13, acs-19, acs-2, acs-21, acs-4, act-1, act-2, acy-1, acy-3, ada-2, adh-5, adk-1, adm-2, adm-4, adpr-1, adr-1, afmd-2, agef-1, agl-1, ags-3, agt-2, AH10.2, AH9.3, AH9.7, aha-1,
ahcy-1, ahsa-1, ain-1, ain-2, aip-1, aipl-1, air-1, air-2, ajm-1, aka-1, akap-17A, akir-1, akt-2, aldo-2, alfa-1, alg-2, alg-5, algn-10, algn-13, algn-14, algn-5, algn-6, alh-1, alh-6, alh-8,
alh-9, allo-1, aly-2, aly-3, ama-1, aman-2, amph-1, amx-3, anat-1, angl-1, ani-1, ani-2, anmt-1, anr-17, anr-2, anr-20, anr-38, anr-43, anr-45, anr-58, ant-1.1, apa-2, apb-1, apc-11, apc-2,
apg-1, apm-1, apm-3, app-1, aps-1, aps-2, aps-3, aptf-2, apy-1, aqp-10, aqp-9, arf-1, arf-5, arf-6, ari-1.1, ari-1.4, arid-1, arl-8, arle-14, arp-1, arp-11, arrd-18, arrd-19, arrd-20, arrd-21,
arv-1, arx-2, arx-3, arx-4, arx-5, arx-6, arx-7, asb-2, asd-1, asg-1, asg-2, ash-2, asic-2, asna-2, aspm-1, atad-3, atf-4, atf-6, atf-7, atfs-1, atg-13, atg-16.1, atg-16.2, atg-18, atg-3,
atg-4.1, atg-9, atgp-1, athp-1, atl-1, atm-1, atp-1, atp-2, atp-3, atp-4, atp-5, attf-2, attf-3, attf-6, atx-2, ave-1, azin-1, B0001.3, B0001.7, B0019.2, B0024.11, B0025.7, B0035.15, B0035.19, B0035.3,
B0041.5, B0041.8, B0041.9, B0205.1, B0205.12, B0205.15, B0205.8, B0205.9, B0207.6, B0212.3, B0212.t1, B0228.7, B0228.t1, B0244.t2, B0250.12, B0250.14, B0250.15, B0250.19, B0250.5, B0261.8, B0272.3, B0280.21, B0280.22, B0280.9, B0281.4,
B0284.3, B0285.16, B0285.3, B0285.t1, B0286.1, B0303.4, B0303.7, B0336.14, B0336.16, B0348.10, B0350.73, B0350.t1, B0361.11, B0361.13, B0361.3, B0361.9, B0365.10, B0393.10, B0393.12, B0393.15, B0393.5, B0393.8, B0395.3, B0412.6, B0412.7,
B0416.10, B0432.10, B0457.14, B0457.17, B0457.2, B0462.1, B0464.6, B0464.9, B0491.11, B0491.6, B0491.t1, B0491.t2, B0495.5, B0495.9, B0507.2, B0511.12, B0511.16, B0511.17, B0511.19, B0523.6, B0524.6, B0546.4, B0547.34, baf-1, bag-1,
bath-36, bath-38, bath-39, bath-40, bath-41, bath-42, bath-5, bbs-1, bbs-9, bckd-1A, bcl-7, bed-1, best-13, bet-1, bet-2, bir-1, bir-2, bli-4, bli-6, blos-4, bltp-3B, bmk-1, bmy-1, bop-1, bpnt-1,
bra-1, bra-2, brc-1, brc-2, brd-1, bre-4, bre-5, bris-1, btb-4, btb-9, btbd-10, btf-1, bub-1, bub-3, bud-13, bud-31, byn-1, C01A2.1, C01A2.4, C01B10.3, C01B10.48, C01B10.9, C01C4.5, C01F6.14, C01F6.15,
C01G10.10, C01G10.7, C01G10.9, C01G12.12, C01G8.1, C01G8.10, C01H6.10, C02B10.4, C02B10.72, C02B4.3, C02B4.t1, C02B4.t2, C02B8.6, C02D4.10, C02D4.t1, C02D5.2, C02F12.t1, C02F4.11, C02F5.10, C02F5.15, C03A3.2, C03A3.8, C03A3.t1, C03B8.3, C03C10.7,
C03E10.8, C03F11.4, C03F11.t1, C03H5.3, C03H5.5, C03H5.6, C04A11.2, C04A11.t1, C04A2.11, C04A2.16, C04A2.t1, C04B4.2, C04C11.8, C04E7.t1, C04F12.t1, C04G6.12, C04G6.2, C04G6.6, C05B10.18, C05B10.19, C05C10.3, C05C10.5, C05C10.7, C05D11.13, C05D2.15,
C05D2.16, C05D2.17, C05E11.3, C05E4.16, C05G6.t1, C05H8.3, C06A1.4, C06A1.9, C06A12.18, C06A12.3, C06A5.3, C06A6.14, C06A6.2, C06A6.4, C06B3.6, C06B3.7, C06B8.15, C06B8.t3, C06E2.5, C06E4.16, C06E4.18, C06E4.20, C06E4.t1, C06G1.11, C06G1.15,
C06G1.t1, C06G1.t2, C06G1.t3, C06G1.t4, C06G4.t1, C06H2.7, C06H5.8, C07A12.19, C07A9.14, C07A9.9, C07D10.5, C07D8.6, C07E3.15, C07E3.9, C07H6.2, C07H6.9, C08B11.13, C08B6.8, C08C3.10, C08D8.3, C08D8.6, C08E8.12, C08F1.8, C08F8.13, C08F8.3,
C08F8.9, C08H9.16, C09B7.2, C09B9.80, C09B9.t1, C09E7.4, C09E7.7, C09G1.2, C09G5.7, C09G9.1, C09H10.11, C09H10.13, C09H10.20, C09H10.5, C10C6.8, C10F3.15, C10G11.12, C10G11.6, C10G8.9, C10H11.11, C11D2.4, C11E4.8, C11E4.t1, C12C8.5, C12C8.8,
C12C8.t3, C12C8.t4, C12C8.t5, C13B4.1, C13B4.5, C13B4.t1, C13C4.12, C13F10.6, C13G3.6, C13G3.8, C14A11.2, C14A11.9, C14B1.2, C14B1.3, C14B1.7, C14B9.10, C14B9.13, C14B9.14, C14B9.15, C14B9.t1, C14B9.t2, C14C10.8, C14E2.11, C14F11.14, C14F11.26,
C14F11.29, C14F11.30, C14F11.31, C14F11.t1, C14F5.10, C14F5.11, C15C6.3, C15C6.5, C15C6.t1, C15C7.12, C15C8.11, C15C8.4, C15C8.5, C15F1.14, C15F1.15, C15H11.11, C16A11.2, C16A3.11, C16A3.14, C16A3.6, C16B8.t2, C16B8.t3, C16C10.13, C16C10.4, C16C2.5,
C16C2.7, C16C2.8, C16C4.18, C16C8.t1, C16C8.t2, C16D9.10, C16D9.11, C16D9.12, C16D9.13, C16D9.14, C16D9.t2, C16D9.t3, C16H3.3, C16H3.6, C16H3.t1, C17C3.22, C17C3.23, C17D12.8, C17E7.12, C17E7.4, C17F4.2, C17G1.9, C17G10.14, C17H12.2, C17H12.32,
C17H12.35, C18A11.13, C18A11.t1, C18A11.t2, C18A3.12, C18A3.14, C18B12.4, C18B12.9, C18B2.4, C18C4.17, C18D11.3, C18D4.6, C18D4.t1, C18E9.5, C18F10.7, C18F3.9, C18H7.16, C23G10.7, C24D10.4, C24D10.47, C24D10.6, C24F3.2, C24F3.7, C24G6.10, C24G6.12,
C24G6.8, C24H10.2, C24H10.4, C24H11.13, C24H11.2, C24H11.t1, C24H12.4, C25A1.1, C25A1.15, C25A1.16, C25A11.2, C25D7.18, C25F6.1, C25F6.12, C25F6.15, C25F6.t2, C25F6.t3, C25F9.10, C25F9.6, C25G4.16, C25G4.3, C26B2.12, C26B2.7, C26C6.12, C26C6.14,
C26D10.3, C26D10.4, C26E6.12, C26E6.16, C26F1.13, C26F1.14, C26F1.3, C26G2.7, C26G2.t1, C27A12.12, C27A12.t1, C27A2.10, C27A2.t1, C27A7.5, C27C12.1, C27C12.4, C27D6.14, C27F2.10, C27F2.7, C27F2.9, C27H5.2, C27H5.9, C27H6.12, C27H6.5, C28A5.1,
C28A5.11, C28A5.12, C28A5.7, C28A5.t2, C28G1.2, C28G1.9, C28G1.t1, C28G1.t4, C28G1.t5, C29A12.1, C29E4.11, C29E4.12, C29E4.13, C29E4.15, C29F7.2, C29F7.t2, C29F7.t3, C29G2.2, C29H12.2, C30B5.2, C30C11.14, C30E1.9, C30F12.2, C30H6.9, C31E10.5,
C31E10.6, C31H1.2, C32B5.15, C32B5.18, C32B5.7, C32D5.11, C33A11.2, C33A12.3, C33A12.4, C33B4.4, C33C12.1, C33G3.12, C33G3.t2, C34B4.2, C34B4.5, C34B7.1, C34C12.12, C34C12.2, C34C12.7, C34C12.8, C34D1.14, C34D1.4, C34D1.7, C34D10.1, C34D4.4,
C34E10.10, C34F11.16, C34F11.17, C34F6.18, C34F6.7, C34F6.9, C34G6.12, C34G6.13, C35B1.2, C35D10.18, C35E7.4, C35E7.6, C35E7.t1, C36A4.12, C36A4.4, C36B1.16, C36B7.6, C36E6.2, C36E8.11, C37A2.8, C37A2.t1, C37A5.12, C37A5.3, C37A5.7, C37C3.16,
C37C3.2, C37C3.9, C37H5.13, C37H5.15, C37H5.16, C37H5.5, C38C6.9, C38C6.t1, C38D4.10, C39D10.1, C39D10.14, C39D10.17, C39D10.t1, C39D10.t2, C39E9.12, C39F7.5, C39F7.7, C40C9.6, C40C9.8, C40C9.t1, C40H1.11, C40H5.13, C40H5.t1, C41C4.11, C41C4.14,
C41C4.9, C41D11.3, C41G11.15, C41G11.18, C41G11.20, C42C1.12, C42D4.13, C42D4.17, C42D4.18, C42D8.14, C42D8.t1, C43G2.25, C43G2.30, C43G2.t1, C44B7.11, C44B7.15, C44B7.t1, C45B11.8, C45B11.9, C45B2.6, C45G9.11, C45G9.2, C45H4.18, C46C11.5, C46C2.12,
C46C2.8, C46E10.9, C46F11.4, C47C12.8, C47D12.2, C47E12.2, C47E8.4, C47G2.3, C47G2.4, C47G2.6, C48B6.10, C48C5.6, C48C5.t1, C48C5.t2, C48C5.t3, C48D1.1, C49A9.10, C49C3.15, C49C3.6, C49C3.8, C49F5.6, C49F5.t1, C49F8.10, C49G7.10, C49H3.14,
C49H3.15, C49H3.3, C50A2.3, C50B6.3, C50E3.11, C50E3.12, C50E3.5, C50F4.4, C50F4.6, C51F7.3, C51F7.4, C52B9.4, C52E12.t1, C52E4.14, C52E4.7, C52E4.8, C52G5.t1, C53A5.13, C53A5.18, C53B4.3, C53B7.8, C53C7.6, C53C7.t1, C53C7.t2, C53C7.t3,
C53D5.5, C53D6.6, C53H9.2, C53H9.3, C54C6.9, C54D10.10, C54E4.10, C54E4.5, C54G4.7, C54H2.10, C55A6.1, C55A6.10, C55A6.12, C55B7.11, C56A3.4, C56A3.5, C56C10.15, C56E6.2, C56G2.15, C56G3.3, C56G3.t1, C56G7.4, cacn-1, cah-1, calf-1,
calm-1, calu-2, cap-1, cap-2, capg-1, capg-2, car-1, cars-1, cars-2, cas-1, cash-1, catp-6, cav-1, cav-2, cbd-1, cbp-1, CC8.2, ccar-1, ccch-1, ccch-3, cccp-1, ccdc-12, ccdc-47, ccf-1, cchl-1,
ccm-3, ccnk-1, ccr-4, cct-1, cct-2, cct-3, cct-4, cct-5, cct-6, cct-7, cct-8, ccz-1, CD4.11, CD4.14, CD4.17, CD4.18, CD4.19, cdc-14, cdc-25.3, cdc-37, cdc-42, cdc-48.1, cdc-48.2, cdc-5L, cdc-6,
cdc-7, cdc-73, cdd-2, cdf-1, cdgs-1, cdk-1, cdk-11.1, cdk-11.2, cdk-12, cdk-2, cdk-4, cdk-5, cdk-7, cdk-8, cdk-9, cdka-1, cdkr-3, cdl-1, cdt-1, cdt-2, cebp-1, cebp-2, cec-1, cec-10, cec-3,
cec-4, cec-5, cec-8, ced-10, ced-2, ced-5, ced-7, cee-1, ceh-100, ceh-2, ceh-20, ceh-38, ceh-39, ceh-49, ceh-6, ceh-62, ceh-83, ceh-89, ceh-92, ceh-93, ceh-99, cel-1, cep-1, cept-2, cerk-1,
cert-1, cest-5.1, cey-2, cey-3, cey-4, cfap-36, cfim-1, cfim-2, cgh-1, cgp-1, chaf-1, chaf-2, chat-1, chc-1, chch-3, chd-1, chd-3, chd-7, chil-24, chin-1, chk-1, chmp-7, chn-1, chp-1, chs-1,
chst-1, chtl-1, chup-1, ciao-1, ciao-2B, cic-1, cids-1, cids-2, cin-4, cisd-3.1, cisd-3.2, cit-1.1, cit-1.2, citk-1, citk-2, ckb-1, ckb-4, cki-2, cku-80, clec-104, clec-126, clec-140, clec-196, clec-53, clec-57,
clec-87, clec-88, clec-91, clh-5, clic-1, clip-1, clp-2, clp-4, clp-8, clpp-1, cls-2, cls-3, clsp-1, clu-1, cmk-1, cmt-1, cmtr-1, cmtr-2, cnb-1, cnep-1, cnk-1, cnnm-2, cnt-1, cnx-1, coa-3,
coa-4, coa-5, cogc-2, cogc-3, cogc-4, cogc-6, cogc-8, coh-1, coh-3, coh-4, col-101, col-103, col-111, col-117, col-157, col-185, col-2, col-3, col-38, col-63, col-71, col-72, col-8, com-1, copa-1,
copb-2, copd-1, cope-1, copg-1, copz-1, coq-3, coq-5, cor-1, cosa-1, cox-10, cox-11, cox-14, cox-4, cox-5A, cox-5B, cox-6A, cox-6B, cox-6C, cox-7C, cpar-1, cpf-1, cpf-2, cpg-1, cpg-2, cpg-22,
cpg-3, cpg-4, cpg-8, cpi-2, cpn-3, cpna-3, cpr-9, cpsf-1, cpsf-2, cpsf-4, cpt-2, cpz-1, cpz-2, cra-1, crh-1, crh-2, cri-3, crld-1, crml-1, crn-1, crn-4, crn-7, crt-1, csa-1, csb-1,
csc-1, csn-1, csn-2, csn-5, csr-1, ctc-3, ctf-4, ctf-8, ctnb-1, ctns-1, ctr-9, cts-1, cua-1, cuc-1, cul-1, cul-2, cul-3, cul-4, cup-14, cup-15, cup-2, cup-5, cus-2, cutl-23, cwc-15,
cwf-19L1, cwf-19L2, cyb-1, cyb-2.1, cyb-2.2, cyb-3, cyc-1, cyc-2.1, cye-1, cyk-3, cyk-4, cyk-7, cyl-1, cyn-1, cyn-10, cyn-11, cyn-12, cyn-15, cyn-3, cyn-4, cyn-7, cyn-8, cyp-25A4, cyp-25A5, cyp-31A1,
cyp-31A2, cyp-31A3, cyp-31A5, cyp-33C2, cyp-33C4, cyp-33C6, cyp-33C7, cyp-33C8, cyp-33C9, cyp-43A1, cysl-3, cyy-1, czw-1, D1005.10, D1005.4, D1007.15, D1007.20, D1007.22, D1007.3, D1009.t2, D1037.1, D1046.11, D1046.2, D1046.6, D1046.t1,
D1054.1, D1065.6, D1065.7, D1065.8, D1069.3, D1086.3, D2005.4, D2021.5, D2021.6, D2023.1, D2023.12, D2023.6, D2024.15, D2024.4, D2030.11, D2030.2, D2030.8, D2089.8, D2092.12, D2096.14, D2096.5, daao-1, dad-1, daf-10, daf-15,
daf-16, daf-18, daf-19, daf-31, daf-41, dagl-2, dao-5, dap-1, dars-1, daz-1, dbd-14, dbt-1, dcaf-1, dcaf-13, dcap-1, dcap-2, dcn-1, dcp-66, dcr-1, dcs-1, ddb-1, ddo-2, ddp-1, ddx-10, ddx-15,
ddx-17, ddx-19, ddx-23, ddx-46, denn-4, deps-1, dhc-1, dhfr-1, dhhc-10, dhhc-11, dhhc-14, dhhc-4, dhhc-7, dhod-1, dhp-1, dhs-1, dhs-11, dhs-13, dhs-2, dhs-25, dhs-8, dhs-9, dib-1, did-2, dif-1,
din-1, dis-3, disl-2, dkc-1, dkf-2, DL2.2, dlat-1, dlat-2, dlc-1, dld-1, dli-1, dlst-1, dna-2, dnbp-1, dnc-1, dnc-2, dnc-3, dnc-4, dnj-1, dnj-10, dnj-11, dnj-12, dnj-13, dnj-14, dnj-15,
dnj-16, dnj-19, dnj-20, dnj-22, dnj-23, dnj-25, dnj-26, dnj-27, dnj-28, dnj-29, dnj-5, dnj-7, dnj-8, dnj-9, dnpp-1, dnsn-1, dock-11, dog-1, dohh-1, dot-1.1, dpf-3, dpff-1, dph-2, dph-3, dpl-1,
dpm-3, dpsm-1, dpy-23, dpy-26, dpy-27, dpy-30, drap-1, drh-1, drh-3, drp-1, drr-2, dsb-1, dsb-2, dscc-1, dsh-2, duo-1, duo-3, dus-2, dut-1, duxl-1, dvc-1, dxbp-1, DY3.11, DY3.12, DY3.8,
dyf-1, dyf-2, dyf-3, dyn-1, dys-1, E01A2.9, E01B7.2, E01G4.3, E01G4.7, E01H11.t1, E02C12.12, E02C12.15, E02C12.16, E02D9.1, E02H1.1, E03E2.2, E03E2.t1, E03E2.t3, E03H4.8, E03H4.9, E04F6.6, eaf-1, eak-7, ears-2, eas-1,
eat-16, eat-2, eat-6, ebp-2, ech-1.2, ech-2, ech-4, ech-5, eco-1, ecps-1, ect-2, edc-4, eea-1, eef-1A.1, eef-1A.2, eef-1B.1, eef-1B.2, eef-1G, eef-2, eel-1, eelo-1, eelo-2, efhd-1, efl-1, efr-3,
eftu-2, EGAP1.1, egg-1, egg-2, egg-3, egg-4, egg-5, egg-6, egl-30, egl-4, egl-45, egli-1, ego-1, ego-2, egrh-2, ehbp-1, ehs-1, eif-1, eif-1.A, eif-2A, eif-2Balpha, eif-2Bbeta, eif-2Bdelta, eif-2Bepsilon, eif-2beta,
eif-2Bgamma, eif-2D, eif-2gamma, eif-3.B, eif-3.C, eif-3.D, eif-3.E, eif-3.G, eif-3.H, eif-3.I, eif-3.J, eif-4A3, eif-6, ekl-1, ekl-4, ekl-5, ekl-6, elb-1, ell-1, elmd-1, elof-1, elpc-1, elpc-2, emb-1, emb-27,
emb-4, emb-5, emc-6, emr-1, enee-1, enol-1, enpl-1, enri-1, ent-1, ent-2, ent-6, enu-3.1, enu-3.2, enu-3.3, eor-1, eor-2, epc-1, epg-4, epg-5, epg-6, epg-7, epg-8, epn-1, ept-1, era-1,
erd-2.2, erfa-1, erfa-3, ergi-3, erh-1, eri-12, eri-3, eri-5, eri-6, eri-7, eri-9, erl-1, erm-1, ero-1, erp-44.1, ess-2, esyt-2, ethe-1, ets-6, evl-14, evl-18, exo-3, exoc-7, exoc-8, exos-2,
exos-3, exos-4.1, exos-7, exos-8, exos-9, F01D4.5, F01D5.12, F01F1.16, F01F1.2, F01G12.15, F01G12.t1, F01G4.4, F01G4.6, F02C12.3, F02D10.11, F02D10.12, F02D10.14, F02D10.t2, F02E9.1, F02E9.3, F02E9.5, F02E9.7, F02H6.2, F02H6.4, F02H6.72,
F02H6.t1, F07A11.15, F07A11.9, F07E5.5, F07F6.2, F07F6.8, F07H5.5, F08B4.3, F08B6.1, F08B6.6, F08D12.12, F08F3.12, F08F3.8, F08F8.10, F08G12.3, F08G12.5, F08G2.10, F08G2.13, F08G2.14, F08G2.16, F08G2.4, F08G2.5, F08G5.18, F08G5.3, F08G5.t1,
F08G5.t2, F08G5.t3, F08H9.11, F08H9.2, F09A5.11, F09B12.5, F09B9.7, F09B9.t1, F09C8.2, F09C8.3, F09C8.6, F09E10.10, F09E10.14, F09E5.10, F09E5.11, F09E5.18, F09E5.22, F09E5.3, F09E5.8, F09E5.9, F09F7.6, F09G2.1, F09G2.14, F09G2.2, F09G8.7,
F10C1.16, F10C1.17, F10C1.18, F10C1.t1, F10C1.t2, F10C2.11, F10D11.2, F10D7.5, F10E7.12, F10E7.5, F10E9.11, F10E9.16, F10E9.23, F10E9.3, F10E9.4, F10E9.5, F10E9.7, F10G7.10, F10G7.5, F10G7.9, F11A1.11, F11A1.t1, F11A1.t2, F11A10.5, F11A10.6,
F11A10.9, F11A6.15, F11A6.3, F11C3.1, F11H8.6, F11H8.8, F11H8.t1, F12A10.1, F12A10.8, F12D9.2, F12D9.t2, F12D9.t4, F12E12.2, F12E12.3, F12E12.6, F12F6.11, F12F6.13, F12F6.14, F12F6.17, F12F6.8, F13A7.11, F13A7.14, F13B12.1, F13C5.2, F13D11.13,
F13D11.9, F13D12.5, F13G11.145, F13G3.10, F13G3.6, F13G3.7, F13H10.11, F13H10.8, F13H6.15, F13H6.18, F13H8.2, F13H8.8, F14B4.4, F14B4.t1, F14B4.t2, F14B6.t1, F14B6.t2, F14B8.t1, F14D7.2, F14D7.9, F14E5.2, F14F7.6, F14F7.t1, F14H3.4, F14H3.5,
F14H3.6, F14H8.8, F15A4.2, F15A8.17, F15A8.19, F15A8.t1, F15A8.t2, F15B9.14, F15B9.t1, F15D3.t1, F15G9.8, F15G9.t1, F15G9.t2, F16A11.13, F16A11.7, F16A11.9, F16B12.6, F16B4.6, F17A2.t1, F17C11.24, F17C11.4, F17C8.10, F17E5.2, F17H10.1, F17H10.8,
F17H10.t1, F18A1.7, F18A11.3, F18A11.5, F18A11.6, F18C5.13, F18C5.14, F18C5.t1, F18E3.13, F18G5.t2, F18H3.1, F18H3.4, F18H3.7, F19B10.1, F19B10.10, F19B10.13, F19B2.12, F19B6.1, F19C6.11, F19C6.4, F19F10.11, F19H6.t1, F19H8.6, F19H8.t1, F20D1.13,
F20D1.15, F20D1.3, F20D12.10, F20D12.12, F20G2.7, F20H11.4, F21C10.10, F21C10.3, F21C3.t1, F21D5.7, F21F12.2, F22B3.12, F22B3.15, F22B3.16, F22B5.6, F22B7.15, F22B7.16, F22B7.t1, F22B7.t2, F22B7.t3, F22B7.t5, F22D3.4, F22D3.7, F22D6.14, F22D6.8,
F22D6.9, F22E12.10, F22E12.9, F22E5.13, F22E5.21, F22E5.6, F22E5.9, F22F1.3, F22F1.5, F22F1.6, F22F1.9, F22F1.t5, F22F1.t6, F22F7.2, F22F7.7, F22F7.8, F22G12.4, F22G12.t1, F23A7.6, F23A7.t1, F23C8.14, F23D12.9, F23F1.5, F23H11.2, F23H11.5,
F25B4.4, F25B4.7, F25B5.3, F25B5.6, F25D1.11, F25D1.7, F25D7.11, F25D7.9, F25E5.1, F25E5.16, F25E5.8, F25F2.1, F25F6.2, F25F6.3, F25F6.4, F25F6.t1, F25F6.t2, F25G6.9, F25H2.15, F25H2.4, F25H8.2, F25H9.2, F25H9.7, F26A1.1, F26A3.4
